CASKIN2 (Homo sapiens): relations recorded in curated interaction databases

CASKIN2 interacts with ABI2 (IntAct/BioGRID) [PMID 28514442, 33961781]; APEX1 (BioGRID) [PMID 28986522]; B3GAT1 (BioGRID) [PMID 33961781]; BMI1 (IntAct/BioGRID) [PMID 34316702]; C11orf52 (BioGRID) [PMID 34079125]; CAV1 (BioGRID) [PMID 34079125]; CDH1 (BioGRID) [PMID 25468996]; CFTR (IntAct) [PMID 36012204]; CXADR (BioGRID) [PMID 34079125]; DNAJC5 (BioGRID) [PMID 33957083]; EPHB2 (IntAct/BioGRID) [PMID 35384245]; ESR2 (BioGRID) [PMID 29509190]; FLOT1 (BioGRID) [PMID 34079125]; GJA1 (BioGRID) [PMID 34079125]; HIF1AN (IntAct/BioGRID) [PMID 26972000]; HRAS (BioGRID) [PMID 30639242]; KRAS (BioGRID) [PMID 34079125]; LAMTOR1 (BioGRID) [PMID 34079125]; LCK (BioGRID) [PMID 34079125]; LYN (BioGRID) [PMID 34079125]; MARCKS (BioGRID) [PMID 34079125]; MOB4 (BioGRID) [PMID 37536630]; NCK1 (BioGRID) [PMID 33961781]; NCK2 (IntAct/BioGRID) [PMID 26186194, 28514442, 33961781]; NPAS1 (BioGRID) [PMID 33961781].
CASKIN2 interacts with OCLN (BioGRID) [PMID 34079125]; P4HA3 (IntAct/BioGRID) [PMID 28514442, 33961781]; PRNP (BioGRID) [PMID 36543142]; PTPRG (IntAct/BioGRID) [PMID 27880917]; PTPRS (IntAct/BioGRID) [PMID 27880917]; RAB35 (BioGRID) [PMID 34079125]; RAC1 (BioGRID) [PMID 31871319]; RAC3 (BioGRID) [PMID 31871319]; RHOF (BioGRID) [PMID 31871319]; RHOJ (BioGRID) [PMID 31871319]; RHOQ (BioGRID) [PMID 31871319]; RHOU (BioGRID) [PMID 31871319]; RNF43 (BioGRID) [PMID 34702444]; SH3KBP1 (BioGRID) [PMID 19531213]; STX7 (BioGRID) [PMID 34079125]; TRIM67 (BioGRID) [PMID 36215168]; VIRMA (BioGRID) [PMID 29507755]; VPS33A (BioGRID) [PMID 29778605]; YWHAG (IntAct/BioGRID) [PMID 36931259]; YWHAH (IntAct/BioGRID) [PMID 36931259]; ZFPL1 (BioGRID) [PMID 34079125].